TOP1 (DNA topoisomerase I)
Homo sapiens, TransmiR v3, ChIP-seq

Level 1: binding at a predicted promoter (13):
- hsa-mir-10396a
- hsa-mir-10396b
- hsa-mir-10401
- hsa-mir-12136
- hsa-mir-218-1
- hsa-mir-3648-1
- hsa-mir-3648-2
- hsa-mir-663a
- hsa-mir-6724-1
- hsa-mir-6724-2
- hsa-mir-6724-3
- hsa-mir-6724-4
- hsa-mir-8078

Level 2: binding at a promoter supported by high-throughput data (1):
- hsa-mir-4485
